E2F1 (E2F transcription factor 1) (part 1 of 4)
Homo sapiens, TFLink, small-scale evidence

Targets (769):
- PIN1: chromatin immunoprecipitation assay, inferred by curator [GTRD, ReMap, TRRUST]; PMID 29087512, 29126285, 27924024, 20376080
- TMEM47: chromatin immunoprecipitation assay, inferred by curator [GTRD, ORegAnno, PAZAR, ReMap, TRED]; PMID 29126285, 26578589, 18971253, 27924024, 17202159
- MPPED2: chromatin immunoprecipitation assay, inferred by curator [GTRD, ORegAnno, PAZAR, TRED]; PMID 17202159, 18971253, 27924024, 26578589
- POU3F2: chromatin immunoprecipitation assay, inferred by curator [GTRD, ReMap, TRED]; PMID 29126285, 27924024, 17202159
- KIF2C (kinesin family member 2C): chromatin immunoprecipitation assay, inferred by curator [GTRD, ReMap, TFactS_via_DoRothea, TRRUST]; PMID 29126285, 22761861, 18440323, 27924024, 29087512, 23610368
- PTGS1 (prostaglandin-endoperoxide synthase 1): inferred by curator [ORegAnno, PAZAR, TFactS_via_DoRothea]; PMID 10998368, 22761861, 18971253, 26578589
- TAF11: chromatin immunoprecipitation assay, inferred by curator [GTRD, ReMap, TRED]; PMID 29126285, 27924024, 17202159
- AP1B1: chromatin immunoprecipitation assay, inferred by curator [GTRD, TRED]; PMID 27924024, 17202159
- CHKA: chromatin immunoprecipitation assay, inferred by curator [GTRD, ORegAnno, PAZAR, ReMap, TRED]; PMID 29126285, 26578589, 18971253, 27924024, 17202159
- MPG: chromatin immunoprecipitation assay, inferred by curator [GTRD, TRED]; PMID 27924024, 17202159
- CACUL1: chromatin immunoprecipitation assay, inferred by curator [GTRD, ReMap, TRED]; PMID 29126285, 27924024, 17202159
- CTSV: chromatin immunoprecipitation assay, inferred by curator [GTRD, ORegAnno, PAZAR, ReMap, TRRUST]; PMID 29126285, 26578589, 18971253, 27924024, 29087512, 23542171
- PLEKHF2 (pleckstrin homology and FYVE domain containing 2): chromatin immunoprecipitation assay, inferred by curator [GTRD, ORegAnno, PAZAR, ReMap, TRED]; PMID 29126285, 26578589, 18971253, 27924024, 17202159
- KLF10: chromatin immunoprecipitation assay, inferred by curator [GTRD, ORegAnno, PAZAR, ReMap, TRED]; PMID 29126285, 26578589, 18971253, 27924024, 17202159
- RNF2 (ring finger protein 2): chromatin immunoprecipitation assay, inferred by curator [GTRD, ReMap, TRRUST]; PMID 17873902, 29087512, 29126285, 27924024
- SYNE2 (spectrin repeat containing nuclear envelope protein 2): chromatin immunoprecipitation assay, inferred by curator [GTRD, ORegAnno, PAZAR, ReMap, TRED]; PMID 29126285, 26578589, 18971253, 27924024, 17202159
- ZNF778: chromatin immunoprecipitation assay, inferred by curator [GTRD, ReMap, TRED]; PMID 29126285, 27924024, 17202159
- CSAG1: chromatin immunoprecipitation assay, inferred by curator [GTRD, TRED]; PMID 27924024, 17202159
- GPR137C: chromatin immunoprecipitation assay, inferred by curator [GTRD, ReMap, TRED]; PMID 29126285, 27924024, 17202159
- TRRAP: chromatin immunoprecipitation assay, inferred by curator [GTRD, TRED]; PMID 27924024, 17202159
- UNC119: chromatin immunoprecipitation assay, inferred by curator [GTRD, TRED]; PMID 27924024, 17202159
- KIR3DL1: inferred by curator [TFactS_via_DoRothea, TRRUST]; PMID 18358829, 22761861, 29087512, 19176033
- PRDM2: chromatin immunoprecipitation assay, inferred by curator [GTRD, ReMap, TRED]; PMID 29126285, 27924024, 17202159
- TP53INP1 (tumor protein p53 inducible nuclear protein 1): chromatin immunoprecipitation assay, inferred by curator [GTRD, ReMap, TRRUST]; PMID 15706352, 29087512, 29126285, 27924024
- MT1X: chromatin immunoprecipitation assay, inferred by curator [GTRD, ORegAnno, PAZAR, ReMap, TRED]; PMID 29126285, 26578589, 18971253, 27924024, 17202159
- NEK4: chromatin immunoprecipitation assay, inferred by curator [GTRD, ORegAnno, PAZAR, ReMap, TRED]; PMID 29126285, 26578589, 18971253, 27924024, 17202159
- BIRC5: chromatin immunoprecipitation assay, inferred by curator [GTRD, ReMap, TRRUST]; PMID 23449974, 29126285, 27924024, 17848598, 29087512, 19102934
- PSMC6: chromatin immunoprecipitation assay, inferred by curator [GTRD, ReMap, TRED]; PMID 29126285, 27924024, 17202159
- APAF1: chromatin immunoprecipitation assay, inferred by curator [GTRD, HTRI, ORegAnno, PAZAR, ReMap, TFactS_via_DoRothea, TRED, TRRUST]; PMID 29126285, 12149244, 15972851, 12766778, 26578589, 17600109 and 7 more
- CHEK2: chromatin immunoprecipitation assay, inferred by curator [GTRD, ReMap, TRRUST]; PMID 29087512, 15024084, 29126285, 27924024
- P2RY4: inferred by curator [TRED]; PMID 17202159
- NLRP5: inferred by curator [ORegAnno, PAZAR, TRED]; PMID 17202159, 18971253, 26578589
- SYCP3: chromatin immunoprecipitation assay, inferred by curator [GTRD, TRED]; PMID 27924024, 17202159
- PEF1: chromatin immunoprecipitation assay, inferred by curator [GTRD, ReMap, TRED]; PMID 29126285, 27924024, 17202159
- TBC1D21 (TBC1 domain family member 21): inferred by curator [TRED]; PMID 17202159
- SSTR1 (somatostatin receptor 1): inferred by curator [ORegAnno, PAZAR, TRED]; PMID 17202159, 18971253, 26578589
- PDPN: chromatin immunoprecipitation assay, inferred by curator [GTRD, ORegAnno, PAZAR, TRED]; PMID 17202159, 18971253, 27924024, 26578589
- FPR1: chromatin immunoprecipitation assay, inferred by curator [GTRD, ReMap, TRED]; PMID 29126285, 27924024, 17202159
- CDH20: chromatin immunoprecipitation assay, inferred by curator [GTRD, ORegAnno, PAZAR, TRED]; PMID 17202159, 18971253, 27924024, 26578589
- SLC3A2: chromatin immunoprecipitation assay, inferred by curator [GTRD, ReMap, TRED]; PMID 29126285, 27924024, 17202159
- ZNF26: chromatin immunoprecipitation assay, inferred by curator [GTRD, ReMap, TRED]; PMID 29126285, 27924024, 17202159
- RBL1: chromatin immunoprecipitation assay, inferred by curator [GTRD, ReMap, TRED]; PMID 29126285, 27924024, 17202159
- SUGP2: chromatin immunoprecipitation assay, inferred by curator [GTRD, ReMap, TRED]; PMID 29126285, 27924024, 17202159
- FSHR (follicle stimulating hormone receptor): inferred by curator [TRRUST]; PMID 11883315, 29087512
- HPS4: chromatin immunoprecipitation assay, inferred by curator [GTRD, ReMap, TRED]; PMID 29126285, 27924024, 17202159
- MSH2 (mutS homolog 2): chromatin immunoprecipitation assay, inferred by curator [GTRD, ReMap, TRED]; PMID 29126285, 27924024, 17202159
- RAD52: chromatin immunoprecipitation assay, inferred by curator [GTRD, ReMap, TRED]; PMID 29126285, 27924024, 17202159
- TNFSF11: chromatin immunoprecipitation assay, electrophoretic mobility shift assay, inferred by curator [GTRD, HTRI, TFactS_via_DoRothea, TRRUST]; PMID 22761861, 27924024, 29087512, 22900683, 18381203
- PCSK6: chromatin immunoprecipitation assay, inferred by curator [GTRD, TFactS_via_DoRothea, TRRUST]; PMID 17825503, 22761861, 29087512, 27924024
- MTHFD1: chromatin immunoprecipitation assay, inferred by curator [GTRD, ReMap, TRED]; PMID 29126285, 27924024, 17202159
- CBLN1: chromatin immunoprecipitation assay, inferred by curator [GTRD, TRED]; PMID 27924024, 17202159
- MAP1A: chromatin immunoprecipitation assay, inferred by curator [GTRD, ReMap, TRED]; PMID 29126285, 27924024, 17202159
- RANGRF: chromatin immunoprecipitation assay, inferred by curator [GTRD, ReMap, TRED]; PMID 29126285, 27924024, 17202159
- DROSHA: chromatin immunoprecipitation assay, inferred by curator [GTRD, ReMap, TRRUST]; PMID 24909689, 29087512, 29126285, 27924024
- SH3GLB1: chromatin immunoprecipitation assay, inferred by curator [GTRD, ReMap, TRED]; PMID 29126285, 27924024, 17202159
- PCOLCE: chromatin immunoprecipitation assay, inferred by curator [GTRD, TRED]; PMID 27924024, 17202159
- PRRG3: inferred by curator [TRED]; PMID 17202159
- SKP2: chromatin immunoprecipitation assay, inferred by curator [GTRD, ORegAnno, PAZAR, ReMap, TFactS_via_DoRothea, TRRUST]; PMID 29126285, 17471231, 23348237, 24574749, 26578589, 23352642 and 6 more
- AGPAT4: chromatin immunoprecipitation assay, inferred by curator [GTRD, TRED]; PMID 27924024, 17202159
- MYCN: chromatin immunoprecipitation assay, inferred by curator [GTRD, HTRI, ReMap, TFactS_via_DoRothea, TRRUST]; PMID 29126285, 12438307, 22761861, 29087512, 27924024, 14645238 and 1 more
- GSTM2: chromatin immunoprecipitation assay, inferred by curator [GTRD, TRED]; PMID 27924024, 17202159
- EDIL3: chromatin immunoprecipitation assay, inferred by curator [GTRD, TRED]; PMID 27924024, 17202159
- ST6GALNAC2: chromatin immunoprecipitation assay, inferred by curator [GTRD, TRED]; PMID 27924024, 17202159
- MKX: chromatin immunoprecipitation assay, inferred by curator [GTRD, TRED]; PMID 27924024, 17202159
- OSR1: chromatin immunoprecipitation assay, inferred by curator [GTRD, ORegAnno, PAZAR, TRED]; PMID 17202159, 18971253, 27924024, 26578589
- ACSL1 (acyl-CoA synthetase long chain family member 1): chromatin immunoprecipitation assay, inferred by curator [GTRD, ORegAnno, PAZAR, TRED]; PMID 17202159, 18971253, 27924024, 26578589
- NOL9: chromatin immunoprecipitation assay, inferred by curator [GTRD, ORegAnno, PAZAR, ReMap, TRED]; PMID 29126285, 26578589, 18971253, 27924024, 17202159
- C16orf78: inferred by curator [TRED]; PMID 17202159
- CDK1: chromatin immunoprecipitation assay, inferred by curator [GTRD, ORegAnno, PAZAR, ReMap, TFactS_via_DoRothea, TRED, TRRUST]; PMID 11799067, 29126285, 26578589, 22761861, 18971253, 27924024 and 3 more
- CSRNP3: chromatin immunoprecipitation assay, inferred by curator [GTRD, ORegAnno, PAZAR, TRED]; PMID 17202159, 18971253, 27924024, 26578589
- CDCA4: chromatin immunoprecipitation assay, inferred by curator [GTRD, HTRI, ReMap, TFactS_via_DoRothea]; PMID 16984923, 29126285, 22761861, 27924024, 22900683
- PPP1R13B: chromatin immunoprecipitation assay, inferred by curator [GTRD, ORegAnno, PAZAR, ReMap, TFactS_via_DoRothea, TRRUST]; PMID 15706352, 29126285, 26578589, 22761861, 18971253, 27924024 and 3 more
- RRM1: chromatin immunoprecipitation assay, inferred by curator [GTRD, ReMap, TRED, TRRUST]; PMID 29126285, 27924024, 17202159, 14618416, 29087512
- PFDN5: chromatin immunoprecipitation assay, inferred by curator [GTRD, ReMap, TRED]; PMID 29126285, 27924024, 17202159
- RBP3: inferred by curator [TRED]; PMID 17202159
- ZKSCAN5: chromatin immunoprecipitation assay, inferred by curator [GTRD, ReMap, TRED]; PMID 29126285, 27924024, 17202159
- SCG3 (secretogranin III): chromatin immunoprecipitation assay, inferred by curator [GTRD, TRED]; PMID 27924024, 17202159
- TXNDC15: chromatin immunoprecipitation assay, inferred by curator [GTRD, ORegAnno, PAZAR, TRED]; PMID 17202159, 18971253, 27924024, 26578589
- MYC: chromatin immunoprecipitation assay, inferred by curator [FANTOM4_via_DoRothEA, GTRD, HTRI, ORegAnno, PAZAR, ReMap, TFactS_via_DoRothea, TRRUST]; PMID 19603422, 29126285, 12695333, 26578589, 20211142, 22761861 and 8 more
- GPR158: chromatin immunoprecipitation assay, inferred by curator [GTRD, ORegAnno, PAZAR, ReMap, TRED]; PMID 29126285, 26578589, 18971253, 27924024, 17202159
- POLR3F: chromatin immunoprecipitation assay, inferred by curator [GTRD, ReMap, TRED]; PMID 29126285, 27924024, 17202159
- SIRPA: chromatin immunoprecipitation assay, inferred by curator [GTRD, TRED]; PMID 27924024, 17202159
- ATP6V0B: chromatin immunoprecipitation assay, inferred by curator [GTRD, ReMap, TRED]; PMID 29126285, 27924024, 17202159
- FHIT: chromatin immunoprecipitation assay, inferred by curator [GTRD, ReMap, TRED, TRRUST]; PMID 29126285, 27924024, 17202159, 29087512, 15044096
- PHLDB1: chromatin immunoprecipitation assay, inferred by curator [GTRD, ORegAnno, PAZAR, TRED]; PMID 17202159, 18971253, 27924024, 26578589
- HSPD1: chromatin immunoprecipitation assay, inferred by curator [GTRD, ORegAnno, PAZAR, TRED]; PMID 17202159, 18971253, 27924024, 26578589
- TMCO5A: chromatin immunoprecipitation assay, inferred by curator [GTRD, ORegAnno, PAZAR, TRED]; PMID 17202159, 18971253, 27924024, 26578589
- LMO1: chromatin immunoprecipitation assay, inferred by curator [GTRD, ORegAnno, PAZAR, TRED]; PMID 17202159, 18971253, 27924024, 26578589
- MOSPD3 (motile sperm domain containing 3): chromatin immunoprecipitation assay, inferred by curator [GTRD, ReMap, TRED]; PMID 29126285, 27924024, 17202159
- EID1: chromatin immunoprecipitation assay, inferred by curator [GTRD, ReMap, TRED]; PMID 29126285, 27924024, 17202159
- PPM1J: chromatin immunoprecipitation assay, inferred by curator [GTRD, ReMap, TRED]; PMID 29126285, 27924024, 17202159
- ATG5: chromatin immunoprecipitation assay, inferred by curator [GTRD, ReMap, TRRUST]; PMID 29126285, 29087512, 18408756, 27924024
- IRF3: chromatin immunoprecipitation assay, inferred by curator [GTRD, ReMap, TFactS_via_DoRothea, TRRUST]; PMID 29126285, 21225257, 19826915, 22464952, 22761861, 27924024 and 1 more
- AMMECR1L: chromatin immunoprecipitation assay, inferred by curator [GTRD, TRED]; PMID 27924024, 17202159
- ART4: inferred by curator [TRRUST]; PMID 23028047, 29087512
- VEGFA: chromatin immunoprecipitation assay, inferred by curator [GTRD, ORegAnno, PAZAR, ReMap, TRRUST]; PMID 29126285, 26578589, 20639906, 18971253, 27924024, 29087512
- MAGEC3: inferred by curator [TRED]; PMID 17202159
- IL23A: chromatin immunoprecipitation assay, inferred by curator [GTRD, ReMap, TRRUST]; PMID 29126285, 29087512, 17707233, 27924024
- H3-4: chromatin immunoprecipitation assay, inferred by curator [GTRD, TRED]; PMID 27924024, 17202159
- PRIM2: chromatin immunoprecipitation assay, inferred by curator [GTRD, ORegAnno, PAZAR, TRED]; PMID 17202159, 18971253, 27924024, 26578589
- HOXB8: inferred by curator [TRED]; PMID 17202159
- HSPA14: chromatin immunoprecipitation assay, inferred by curator [GTRD, ReMap, TRED]; PMID 29126285, 27924024, 17202159
- CBX5: chromatin immunoprecipitation assay, inferred by curator [GTRD, HTRI, ORegAnno, PAZAR, ReMap, TRED]; PMID 29126285, 26578589, 18971253, 27924024, 17202159, 12629508 and 1 more
- TUBA4A: chromatin immunoprecipitation assay, inferred by curator [GTRD, ReMap, TRED]; PMID 29126285, 27924024, 17202159
- DYNC1I2: chromatin immunoprecipitation assay, inferred by curator [GTRD, ORegAnno, PAZAR, ReMap, TRED]; PMID 29126285, 26578589, 18971253, 27924024, 17202159
- LOC102724560: inferred by curator [ORegAnno, PAZAR, TRED]; PMID 17202159, 18971253, 26578589
- HSPA5: chromatin immunoprecipitation assay, electrophoretic mobility shift assay, inferred by curator [GTRD, HTRI, ReMap, TFactS_via_DoRothea, TRRUST]; PMID 29126285, 18840615, 22761861, 27924024, 29087512, 22900683
- PTPRO: chromatin immunoprecipitation assay, inferred by curator [GTRD, TFactS_via_DoRothea, TRRUST]; PMID 18644370, 22761861, 29087512, 27924024
- GNL3: chromatin immunoprecipitation assay, inferred by curator [GTRD, ORegAnno, PAZAR, TRED]; PMID 17202159, 18971253, 27924024, 26578589
- CTBS: chromatin immunoprecipitation assay, inferred by curator [GTRD, ReMap, TRED]; PMID 29126285, 27924024, 17202159
- HOXB9: chromatin immunoprecipitation assay, inferred by curator [GTRD, ORegAnno, TRED]; PMID 17202159, 25136922, 27924024, 26578589
- RTN2: chromatin immunoprecipitation assay, inferred by curator [GTRD, ReMap, TRED]; PMID 29126285, 27924024, 17202159
- MYH10: chromatin immunoprecipitation assay, inferred by curator [GTRD, ORegAnno, PAZAR, ReMap, TRRUST]; PMID 29126285, 8931991, 26578589, 18971253, 27924024, 29087512
- MT1A: inferred by curator [TRED]; PMID 17202159
- PDK4: chromatin immunoprecipitation assay, inferred by curator [GTRD, ReMap, TFactS_via_DoRothea, TRRUST]; PMID 29126285, 18667418, 22761861, 27924024, 21625432, 29087512
- PRKAR1A: chromatin immunoprecipitation assay, inferred by curator [GTRD, ReMap, TRED]; PMID 29126285, 27924024, 17202159
- CLASP2 (cytoplasmic linker associated protein 2): chromatin immunoprecipitation assay, inferred by curator [GTRD, ORegAnno, PAZAR, ReMap, TRED]; PMID 29126285, 26578589, 18971253, 27924024, 17202159
- HBA1;HBA2: chromatin immunoprecipitation assay, inferred by curator [GTRD, ORegAnno, PAZAR, TRED]; PMID 17202159, 18971253, 27924024, 26578589
- SEPHS1: chromatin immunoprecipitation assay, inferred by curator [GTRD, ORegAnno, PAZAR, ReMap, TRED]; PMID 29126285, 26578589, 18971253, 27924024, 17202159
- TP53 (tumor protein p53): chromatin immunoprecipitation assay, inferred by curator [FANTOM4_via_DoRothEA, GTRD, ReMap, TFactS_via_DoRothea, TRRUST]; PMID 15706352, 8557038, 29126285, 21441950, 22241525, 20211142 and 5 more
- EGFR: chromatin immunoprecipitation assay, inferred by curator [GTRD, ORegAnno, PAZAR, ReMap, TRED]; PMID 29126285, 26578589, 18971253, 27924024, 17202159
- TRPC7: chromatin immunoprecipitation assay, inferred by curator [GTRD, TRED]; PMID 27924024, 17202159
- OLFML3 (olfactomedin like 3): chromatin immunoprecipitation assay, inferred by curator [GTRD, ReMap, TRED]; PMID 29126285, 27924024, 17202159
- NPAT: chromatin immunoprecipitation assay, inferred by curator [GTRD, ReMap, TFactS_via_DoRothea, TRRUST]; PMID 29126285, 22761861, 12665581, 27924024, 29087512
- MAPK6: chromatin immunoprecipitation assay, inferred by curator [GTRD, TRED]; PMID 27924024, 17202159
- GNAI1: chromatin immunoprecipitation assay, inferred by curator [GTRD, ReMap, TRED]; PMID 29126285, 27924024, 17202159
- YIPF1: chromatin immunoprecipitation assay, inferred by curator [GTRD, ReMap, TRED]; PMID 29126285, 27924024, 17202159
- ATG10: chromatin immunoprecipitation assay, inferred by curator [GTRD, ORegAnno, PAZAR, ReMap, TFactS_via_DoRothea]; PMID 29126285, 26578589, 22761861, 18971253, 27924024, 19657746
- SPOCK1: chromatin immunoprecipitation assay, inferred by curator [GTRD, ORegAnno, PAZAR, TRED]; PMID 17202159, 18971253, 27924024, 26578589
- RADX: chromatin immunoprecipitation assay, inferred by curator [GTRD, ReMap, TRED]; PMID 29126285, 27924024, 17202159
- APP: chromatin immunoprecipitation assay, inferred by curator [GTRD, ReMap, TRED]; PMID 29126285, 27924024, 17202159
- C16orf54: inferred by curator [TRED]; PMID 17202159
- PEX5: chromatin immunoprecipitation assay, inferred by curator [GTRD, TRED]; PMID 27924024, 17202159
- DNER: chromatin immunoprecipitation assay, inferred by curator [GTRD, ReMap, TRED]; PMID 29126285, 27924024, 17202159
- ADGRG5: inferred by curator [TRED]; PMID 17202159
- CDCA7: chromatin immunoprecipitation assay, inferred by curator [GTRD, ReMap, TFactS_via_DoRothea, TRRUST]; PMID 29126285, 22761861, 27924024, 16580749, 29087512
- BECN1: chromatin immunoprecipitation assay, inferred by curator [GTRD, ReMap, TRED]; PMID 29126285, 27924024, 17202159
- OPN3: chromatin immunoprecipitation assay, inferred by curator [GTRD, TRED]; PMID 27924024, 17202159
- XAGE2: inferred by curator [TRED]; PMID 17202159
- RASGRP1: chromatin immunoprecipitation assay, inferred by curator [GTRD, ORegAnno, PAZAR, TRRUST]; PMID 18396012, 26578589, 18971253, 27924024, 29087512
- SCARF1: chromatin immunoprecipitation assay, inferred by curator [GTRD, ORegAnno, PAZAR, TRED]; PMID 17202159, 18971253, 27924024, 26578589
- TBCC: chromatin immunoprecipitation assay, inferred by curator [GTRD, ReMap, TRED]; PMID 29126285, 27924024, 17202159
- RXRG: chromatin immunoprecipitation assay, inferred by curator [ORegAnno, PAZAR, ReMap, TRED]; PMID 29126285, 17202159, 18971253, 26578589
- WNT1: chromatin immunoprecipitation assay, inferred by curator [GTRD, TRED]; PMID 27924024, 17202159
- RPA2: chromatin immunoprecipitation assay, inferred by curator [GTRD, ReMap, TRRUST]; PMID 11313881, 29087512, 29126285, 27924024
- FLT1: chromatin immunoprecipitation assay, inferred by curator [GTRD, ORegAnno, PAZAR, ReMap, TFactS_via_DoRothea, TRRUST]; PMID 20516113, 29126285, 26578589, 22761861, 18971253, 27924024 and 1 more
- PLAUR: chromatin immunoprecipitation assay, inferred by curator [GTRD, ORegAnno, PAZAR, TRED]; PMID 17202159, 18971253, 27924024, 26578589
- GMNN: chromatin immunoprecipitation assay, inferred by curator [GTRD, ORegAnno, PAZAR, ReMap, TFactS_via_DoRothea]; PMID 29126285, 14990995, 26578589, 22761861, 18971253, 27924024
- TBC1D16: chromatin immunoprecipitation assay, inferred by curator [GTRD, ORegAnno, PAZAR, ReMap, TRED]; PMID 29126285, 26578589, 18971253, 27924024, 17202159
- SAFB2: chromatin immunoprecipitation assay, inferred by curator [GTRD, TRED]; PMID 27924024, 17202159
- CD72: chromatin immunoprecipitation assay, inferred by curator [GTRD, ORegAnno, PAZAR, ReMap, TRED]; PMID 29126285, 26578589, 18971253, 27924024, 17202159
- PCBD2: chromatin immunoprecipitation assay, inferred by curator [GTRD, ORegAnno, PAZAR, ReMap, TRED]; PMID 29126285, 26578589, 18971253, 27924024, 17202159
- DHFR: chromatin immunoprecipitation assay, inferred by curator [GTRD, ReMap, TFactS_via_DoRothea, TRRUST]; PMID 10336493, 29126285, 10597240, 8816912, 22761861, 27924024 and 3 more
- KRT75: inferred by curator [ORegAnno, PAZAR, TRED]; PMID 17202159, 18971253, 26578589
- MCM5: chromatin immunoprecipitation assay, inferred by curator [GTRD, ReMap, TFactS_via_DoRothea, TRED, TRRUST]; PMID 11799067, 29126285, 17210690, 22761861, 27924024, 17202159 and 1 more
- NUPR1: chromatin immunoprecipitation assay, inferred by curator [GTRD, TRED]; PMID 27924024, 17202159
- H3C1;H3C2;H3C3;H3C4;H3C6;H3C7;H3C8;H3C10;H3C11;H3C12: chromatin immunoprecipitation assay, inferred by curator [GTRD, ReMap, TRED]; PMID 29126285, 27924024, 17202159
- ALG12: chromatin immunoprecipitation assay, inferred by curator [GTRD, ReMap, TRED]; PMID 29126285, 27924024, 17202159
- CCNE1: chromatin immunoprecipitation assay, inferred by curator [GTRD, KEGG_via_DoRothEA, ORegAnno, PAZAR, ReMap, TFactS_via_DoRothea, TRED, TRRUST]; PMID 29126285, 17471231, 27899662, 8618861, 26578589, 20220142 and 8 more
- TSPY2: inferred by curator [TRED]; PMID 17202159
- POLR3A: chromatin immunoprecipitation assay, inferred by curator [GTRD, ORegAnno, PAZAR, ReMap, TRED]; PMID 29126285, 26578589, 18971253, 27924024, 17202159
- ATP6V1E1: chromatin immunoprecipitation assay, inferred by curator [GTRD, ReMap, TRED]; PMID 29126285, 27924024, 17202159
- MRPS23: chromatin immunoprecipitation assay, inferred by curator [GTRD, ReMap, TRED]; PMID 29126285, 27924024, 17202159
- DOCK9 (dedicator of cytokinesis 9): chromatin immunoprecipitation assay, inferred by curator [GTRD, ReMap, TRED]; PMID 29126285, 27924024, 17202159
- INHBE: inferred by curator [TRED]; PMID 17202159
- H4C1;H4C2;H4C3;H4C4;H4C5;H4C6;H4C8;H4C9;H4C11;H4C12;H4C13;H4C14;H4C15;H4-16: chromatin immunoprecipitation assay, inferred by curator [GTRD, HTRI, ORegAnno, PAZAR, ReMap, TRED]; PMID 29126285, 26578589, 18971253, 27924024, 17202159, 12629508 and 1 more
- UBP1: chromatin immunoprecipitation assay, inferred by curator [GTRD, ORegAnno, PAZAR, ReMap, TRED]; PMID 29126285, 26578589, 18971253, 27924024, 17202159
- POLD1: chromatin immunoprecipitation assay, inferred by curator [GTRD, ORegAnno, PAZAR, ReMap, TFactS_via_DoRothea]; PMID 11799067, 29126285, 26578589, 22761861, 18971253, 27924024
- ATG7: chromatin immunoprecipitation assay, inferred by curator [GTRD, ReMap, TFactS_via_DoRothea]; PMID 22761861, 29126285, 27924024, 19657746
- SPANXA1;SPANXA2: inferred by curator [TRED]; PMID 17202159
- DDIT3: chromatin immunoprecipitation assay, inferred by curator [GTRD, ReMap, TRRUST]; PMID 20971808, 29087512, 29126285, 27924024
- CALM2: chromatin immunoprecipitation assay, inferred by curator [GTRD, ORegAnno, PAZAR, ReMap, TRED]; PMID 29126285, 26578589, 18971253, 27924024, 17202159
- ANXA13: inferred by curator [TRED]; PMID 17202159
- MAP1LC3A: chromatin immunoprecipitation assay, inferred by curator [GTRD, TFactS_via_DoRothea, TRRUST]; PMID 22761861, 29087512, 18408756, 27924024
- ALKBH4: chromatin immunoprecipitation assay, inferred by curator [GTRD, ReMap, TRED]; PMID 29126285, 27924024, 17202159
- YME1L1: chromatin immunoprecipitation assay, inferred by curator [GTRD, ORegAnno, PAZAR, ReMap, TRED]; PMID 29126285, 26578589, 18971253, 27924024, 17202159
- PNRC2: chromatin immunoprecipitation assay, inferred by curator [FANTOM4_via_DoRothEA, GTRD, ReMap, TRRUST]; PMID 29126285, 20211142, 27924024, 16181749, 29087512
- RALGDS: chromatin immunoprecipitation assay, inferred by curator [GTRD, ORegAnno, PAZAR, ReMap, TRED]; PMID 29126285, 26578589, 18971253, 27924024, 17202159
- E2F6: chromatin immunoprecipitation assay, inferred by curator [FANTOM4_via_DoRothEA, GTRD, ORegAnno, PAZAR, ReMap, TFactS_via_DoRothea, TRRUST]; PMID 29126285, 18562691, 26578589, 20211142, 22761861, 18971253 and 3 more
- COX15: chromatin immunoprecipitation assay, inferred by curator [GTRD, ORegAnno, PAZAR, ReMap, TRED]; PMID 29126285, 26578589, 18971253, 27924024, 17202159
- LPAR2 (lysophosphatidic acid receptor 2): chromatin immunoprecipitation assay, inferred by curator [GTRD, TRED]; PMID 27924024, 17202159
- SCML4: inferred by curator [TRED]; PMID 17202159
- CALM3: chromatin immunoprecipitation assay, inferred by curator [GTRD, ORegAnno, PAZAR, ReMap, TRED]; PMID 29126285, 26578589, 18971253, 27924024, 17202159
- CD320: chromatin immunoprecipitation assay, inferred by curator [GTRD, ReMap, TRED]; PMID 29126285, 27924024, 17202159
- CCND3: chromatin immunoprecipitation assay, inferred by curator [GTRD, ORegAnno, PAZAR, ReMap, TFactS_via_DoRothea]; PMID 29126285, 26578589, 22761861, 18971253, 27924024, 12611887
- GALNT2: chromatin immunoprecipitation assay, inferred by curator [GTRD, TRED]; PMID 27924024, 17202159
- KDM4C: chromatin immunoprecipitation assay, inferred by curator [GTRD, ORegAnno, PAZAR, TRED]; PMID 17202159, 18971253, 27924024, 26578589
- NRIP1: chromatin immunoprecipitation assay, inferred by curator [GTRD, ReMap, TRRUST]; PMID 27924024, 29087512, 29126285, 22629304
- BEAN1: chromatin immunoprecipitation assay, inferred by curator [GTRD, TRED]; PMID 27924024, 17202159
- SERPINB5: chromatin immunoprecipitation assay, inferred by curator [GTRD, ReMap, TRRUST]; PMID 29087512, 20197383, 29126285, 27924024
- ADAM8: chromatin immunoprecipitation assay, inferred by curator [GTRD, ReMap, TRED]; PMID 29126285, 27924024, 17202159
